Organism: Homo sapiens
Source: DisGeNET, all sources
Class: Sign or Symptom

Score 0.1 to 0.3 (1):
TAS1R3

Score below 0.1, mostly text-mined (40):
TAS1R2, LEP, ADRA1A, ADRA2B, BRS3, EDNRA, GCG, GPR42, SSTR4, LPAR2, CXCR6, ACKR3, ELK3, GLP1R, PYY, SLC2A2, SLC2A4, SLC5A1, TRPV1, FZD4, GABBR2, SATB2, LPAR3, TRPM5, MLXIPL,
LGR6, EHMT1, TAS1R1, EBPL, SLC60A2, MRGPRX3, MRGPRX4, GPR151, OXER1, GPRC6A, MRGPRX1, GNAT3, VN1R17P, GPR166P, ZGLP1

Disease: Taste sweet
UMLS: C0858600
